vesicle-mediated intercellular transport (GO:0110077)
Rattus norvegicus, miEAA, GO Annotations indirect mature

microRNAs (1):
rno-miR-290
